# TFAP2B-related congenital heart disease spectrum disorder

Organism: Homo sapiens
Source: GenCC gene-disease validity submissions

Genes (1):
- TFAP2B (transcription factor AP-2 beta): definitive (autosomal dominant, ClinGen) PMID:9271117 PMID:10802654

Identifier: MONDO:1010098
